porphyrin-containing compound biosynthetic process
Sus scrofa, Gene Ontology annotations

The chemical reactions and pathways resulting in the formation of any member of a large group of derivatives or analogs of porphyrin. Porphyrin consists of a ring of four pyrrole nuclei linked each to the next at their alpha positions through a methine group.

Identifier: GO:0006779
Parent terms: is a porphyrin-containing compound metabolic process; is a tetrapyrrole biosynthetic process
Child terms with annotated genes: heme biosynthetic process (16)
Aspect: biological process
Evidence codes: IBA biological aspect of ancestor; IEA electronic annotation

Genes annotated directly (1):
- RSAD1 (radical S-adenosyl methionine domain containing 1): involved in, IEA; IBA

Genes annotated directly: involved in, IEA (5):
HMBS ABCB6 CPOX PPOX UROD

Further genes annotated to more specific terms (13):
- FLVCR1 (FLVCR choline and heme transporter 1)
- ALAD (aminolevulinate dehydratase)
- A0A286ZXY0
- FECH (ferrochelatase)
- COX15 (cytochrome c oxidase assembly homolog COX15)
- ALAS1 (aminolevulinate, delta-, synthase 1 pseudogene)
- FXN (frataxin)
- ABCB10 (ATP binding cassette subfamily B member 10)
- COX10 (cytochrome c oxidase assembly factor heme A:farnesyltransferase COX10)
- ALAS2 (5'-aminolevulinate synthase 2)
- UROS (uroporphyrinogen III synthase)
- PGRMC1 (progesterone receptor membrane component 1)
- ATP5IF1 (ATP synthase inhibitory factor subunit 1)
